Organism: Rattus norvegicus
Source: Gene Ontology annotations
Aspect: molecular function
Evidence codes: IBA biological aspect of ancestor; IEA electronic annotation; ISO sequence orthology; ISS sequence or structural similarity

Genes annotated directly (4):
- Dhx30 (DExH-box helicase 30): enables, IBA
- Dhx36 (DEAH-box helicase 36): enables, ISS; IBA; IEA; ISO
- Fmr1 (fragile X messenger ribonucleoprotein 1): enables, ISS; ISO
- Mcrs1 (microspherule protein 1): enables, IEA; ISO

Genes annotated directly: enables, ISO (4):
- Aff2 (ALF transcription elongation factor 2)
- Fxr1 (FMR1 autosomal homolog 1)
- Lin28a (lin-28 RNA binding posttranscriptional regulator A)
- Xrn1 (5'-3' exoribonuclease 1)

Shown not to apply (1):
- Fxr1 : enables, ISO

GO term: G-quadruplex RNA binding
Binding to a G-quadruplex RNA structure, in which groups of four guanines adopt a flat, cyclic hydrogen-bonding arrangement known as a guanine tetrad.
Identifier: GO:0002151
Synonyms: G quadruplex binding; G quartet RNA binding
Parent terms: is a RNA binding
